# GLK7-001

Organism: Homo sapiens
Source: Probes & Drugs

Targets (4):
- GAPDH (glyceraldehyde-3-phosphate dehydrogenase): biochemical pActivity 4.32
- HSPA1A (heat shock protein family A (Hsp70) member 1A): biochemical pActivity 5.5
- HSPA8 (heat shock protein family A (Hsp70) member 8): biochemical pActivity 4.85
- PTPN7 (protein tyrosine phosphatase non-receptor type 7): biochemical pActivity 4.15
